Phenotype: Hyperextensibility at elbow
Species: Homo sapiens
Database: Human Phenotype Ontology gene annotations
Description: The ability of the elbow joint to move beyond its normal range of motion.
Identifier: HP:0010485
Parent terms: is a Small joint hypermobility

Genes with this phenotype in their diseases (6):
- CAMTA1 (calmodulin binding transcription activator 1): cerebellar dysfunction with variable cognitive and behavioral abnormalities (OMIM:614756, 1/3)
- COL5A1 (collagen type V alpha 1 chain): Ehlers-Danlos syndrome, classic type, 1 (OMIM:130000)
- HYAL1 (hyaluronidase 1): mucopolysaccharidosis type 9 (OMIM:601492, 1/3)
- SON (SON DNA and RNA binding protein): ZTTK syndrome (ORPHA:500150, occasional)
- IFITM5 (interferon induced transmembrane protein 5): osteogenesis imperfecta type 5 (OMIM:610967, 4/17)
- KMT2A (lysine methyltransferase 2A): Wiedemann-Steiner syndrome (ORPHA:319182, occasional)
